Organism: Mus musculus
Source: Gene Ontology annotations
Aspect: biological process
Evidence codes: IEA electronic annotation; ISO sequence orthology; ISS sequence or structural similarity

Genes annotated directly (1):
- Oxsm (3-oxoacyl-ACP synthase, mitochondrial): involved in, ISS; IEA; ISO

Further genes annotated to more specific terms (2):
Acss1, Acss2

GO term: short-chain fatty acid biosynthetic process
The chemical reactions and pathways resulting in the formation of a short-chain fatty acid. A short-chain fatty acid has an aliphatic tail containing fewer than 6 carbons.
Identifier: GO:0051790
Synonyms: short chain fatty acid biosynthesis; short chain fatty acid biosynthetic process; short-chain fatty acid anabolism; short-chain fatty acid biosynthesis; short-chain fatty acid formation; short-chain fatty acid synthesis
Parent terms: is a fatty acid biosynthetic process; is a short-chain fatty acid metabolic process
Child terms with annotated genes: propionate biosynthetic process (2)
